Organism: Mus musculus
Source: miEAA, miRBase Seed family mature

microRNAs (1):
mmu-miR-5615-3p

microRNA set: GUCUCAG
